GO term: 3'-phosphoadenosine 5'-phosphosulfate binding
Species: Danio rerio
Database: Gene Ontology annotations
Description: Binding to 3'-phosphoadenosine 5'-phosphosulfate (PAPS), a naturally occurring mixed anhydride. It is an intermediate in the formation of a variety of sulfo compounds in biological systems.
Identifier: GO:0050656
Synonyms: 3'-phosphoadenosine 5'-phosphosulphate binding; 3'-phosphoadenylyl-sulfate binding; adenosine 3'-phosphate 5'-phosphosulfate binding; PAPS binding; phosphoadenosine phosphosulfate binding
Parent terms: is a adenyl ribonucleotide binding; is a anion binding; is a sulfur compound binding
Aspect: molecular function
Evidence codes: IDA direct assay

Genes annotated directly (1):
- hs6st3b (heparan sulfate 6-O-sulfotransferase 3b): enables, IDA PMID:28103688
